Organism: Mus musculus
Source: miEAA, GO Annotations indirect mature

microRNAs (81):
- mmu-miR-16-5p
- mmu-miR-297b-3p
- mmu-miR-669c-5p
- mmu-miR-5133
- mmu-miR-188-5p
- mmu-let-7i-5p
- mmu-miR-694
- mmu-miR-511-5p
- mmu-miR-1896
- mmu-miR-369-3p
- mmu-miR-692
- mmu-miR-181b-5p
- mmu-let-7e-5p
- mmu-miR-494-3p
- mmu-miR-1934-5p
- mmu-miR-362-5p
- mmu-miR-466l-3p
- mmu-miR-125a-5p
- mmu-miR-344e-3p
- mmu-miR-9-5p
- mmu-miR-669f-3p
- mmu-miR-3103-3p
- mmu-miR-467g
- mmu-miR-375-3p
- mmu-miR-466i-3p
- mmu-miR-146a-5p
- mmu-miR-222-3p
- mmu-miR-193b-3p
- mmu-miR-24-3p
- mmu-miR-329-3p
- mmu-let-7a-5p
- mmu-miR-29b-3p
- mmu-miR-26a-5p
- mmu-miR-362-3p
- mmu-miR-425-5p
- mmu-miR-142a-3p
- mmu-miR-18a-5p
- mmu-miR-297c-5p
- mmu-miR-15a-5p
- mmu-miR-29a-3p
- mmu-miR-7b-5p
- mmu-miR-346-3p
- mmu-miR-466a-3p
- mmu-miR-221-3p
- mmu-miR-19a-3p
- mmu-miR-466e-3p
- mmu-miR-3108-5p
- mmu-miR-1a-3p
- mmu-miR-3090-5p
- mmu-miR-351-5p
- mmu-miR-3093-5p
- mmu-miR-223-3p
- mmu-miR-5130
- mmu-miR-130a-3p
- mmu-miR-466d-3p
- mmu-miR-23b-3p
- mmu-miR-3065-5p
- mmu-miR-17-5p
- mmu-miR-1199-5p
- mmu-miR-410-3p
- mmu-miR-133a-3p
- mmu-miR-298-5p
- mmu-miR-374b-5p
- mmu-miR-125b-5p
- mmu-miR-155-5p
- mmu-miR-340-5p
- mmu-miR-92a-2-5p
- mmu-miR-146a-3p
- mmu-miR-297b-5p
- mmu-miR-129-5p
- mmu-miR-296-3p
- mmu-miR-297a-5p
- mmu-miR-211-5p
- mmu-miR-98-5p
- mmu-miR-410-5p
- mmu-miR-204-5p
- mmu-miR-344d-3p
- mmu-miR-301b-3p
- mmu-miR-669n
- mmu-miR-149-5p
- mmu-miR-219a-5p

microRNA set: positive regulation of tyrosine phosphorylation of STAT protein (GO:0042531)
